regulation of chondrocyte development
Xenopus tropicalis, Gene Ontology annotations

Any process that modulates the rate, frequency, or extent of the process whose specific outcome is the progression of a chondrocyte over time, from its commitment to its mature state. Chondrocyte development does not include the steps involved in committing a chondroblast to a chondrocyte fate.

Identifier: GO:0061181
Parent terms: is a regulation of chondrocyte differentiation; is a regulation of cell development
Regulates: regulates chondrocyte development
Child terms with annotated genes: negative regulation of chondrocyte development (2)
Aspect: biological process
Evidence codes: IEA electronic annotation

Genes annotated directly (2):
- rflna (refilin A): acts upstream of or within, IEA
- rflnb (refilin B): acts upstream of or within, IEA
